# Leydig_cell

Organism: Homo sapiens
Source: Enrichr library Jensen TISSUES
Set type: genes or proteins expressed in a tissue or cell type
Resource: http://tissues.jensenlab.org/

Genes (53):
ACBD3 AMH AMHR2 AR C1orf56 COX7A2 CYP11A1 CYP17A1 CYP19A1 CYP2B6 CYTL1 DDX25 DHH DMRT1 ESR1 ESR2 FOXL2 FSHR GATA4 GNRH1 GPRC6A HSD17B3 HSD17B6 HSD3B1 HSD3B2
IGF1 IL1A INS INSL3 INSL6 LHB LHCGR MAMLD1 NR0B1 NR2F2 NR4A1 NR5A1 NR5A2 PDE8A POMC PRL RXFP1 RXFP2 SCARB1 SCP2 SHBG SOX9 SRD5A1 SRY STAR
SULT1E1 TSPO WT1
